Gene list: GOBP_XENOBIOTIC_TRANSMEMBRANE_TRANSPORT
Species: Mus musculus
Database: MSigDB 2026.2.Mm, GO biological process
Description: xenobiotic transmembrane transport
Exact source: GO:0006855

Members (16):
- Abca3 (ATP-binding cassette, sub-family A member 3)
- Abca8b (ATP-binding cassette, sub-family A member 8b)
- Abcb11 (ATP-binding cassette, sub-family B member 11)
- Abcc1 (ATP-binding cassette, sub-family C member 1)
- Abcc2 (ATP-binding cassette, sub-family C member 2)
- Abcc3 (ATP-binding cassette, sub-family C member 3)
- Abcc4 (ATP-binding cassette, sub-family C member 4)
- Abcc6 (ATP-binding cassette, sub-family C member 6)
- Atp8b1 (ATPase, class I, type 8B, member 1)
- Atraid (all-trans retinoic acid induced differentiation factor)
- Slc19a1 (solute carrier family 19 (folate transporter), member 1)
- Slc37a3 (solute carrier family 37 (glycerol-3-phosphate transporter), member 3)
- Slc47a1 (solute carrier family 47, member 1)
- Slco1b2 (solute carrier organic anion transporter family, member 1b2)
- Syt1 (synaptotagmin I)
- Tmem30a
